Compound: Decyl alcohol
Species: Homo sapiens
Database: DSigDB
Evidence: PubChem bioassay activity

Targets (1):
- CYP19A1 (cytochrome P450 family 19 subfamily A member 1)
